Gene list: Negative Regulation of Protein Localization to Cell Periphery (GO:1904376)
Species: Homo sapiens
Database: Enrichr library GO Biological Process 2026
Set type: genes annotated to a Gene Ontology biological process
Resource: http://www.geneontology.org/

Genes (30):
- ABI3 (ABI family member 3)
- AP2M1 (adaptor related protein complex 2 subunit mu 1)
- ARRB1 (arrestin beta 1)
- BCL2L1 (BCL2 like 1)
- CLTC (clathrin heavy chain)
- DAB2 (DAB adaptor protein 2)
- DDI2 (DDI proteasomal shuttling factor 2)
- GBP1 (guanylate binding protein 1)
- GRK2 (G protein-coupled receptor kinase 2)
- IFT27 (intraflagellar transport 27)
- LGALS13 (galectin 13)
- LRRC15 (leucine rich repeat containing 15)
- LZTFL1 (leucine zipper transcription factor like 1)
- MEST (mesoderm specific transcript)
- MRAP (melanocortin 2 receptor accessory protein)
- MRAP2 (melanocortin 2 receptor accessory protein 2)
- NUMB (NUMB endocytic adaptor protein)
- PICALM (phosphatidylinositol binding clathrin assembly protein)
- PID1 (phosphotyrosine interaction domain containing 1)
- PPFIA1 (PPFI scaffold protein A1)
- PPP2R5A (protein phosphatase 2 regulatory subunit B'alpha)
- RHOQ (ras homolog family member Q)
- SAPCD2 (suppressor APC domain containing 2)
- SFN (stratifin)
- TGFB1 (transforming growth factor beta 1)
- TMBIM1 (transmembrane BAX inhibitor motif containing 1)
- TMEM59 (transmembrane protein 59)
- WNK1 (WNK lysine deficient protein kinase 1)
- WNK3 (WNK lysine deficient protein kinase 3)
- WNK4 (WNK lysine deficient protein kinase 4)
